mezerein CTD 00000596
Homo sapiens, Enrichr library DSigDB

Set type: genes related to a drug: targets, kinase assay hits, perturbation signatures and literature links
Resource: http://tanlab.ucdenver.edu/DSigDB/DSigDBv1.0/

Genes (20):
- ADRB2 (adrenoceptor beta 2)
- CACNA1H (calcium voltage-gated channel subunit alpha1 H)
- CFTR (CF transmembrane conductance regulator)
- CHRM1 (cholinergic receptor muscarinic 1)
- CRHBP (corticotropin releasing hormone binding protein)
- CRHR2 (corticotropin releasing hormone receptor 2)
- DRD3 (dopamine receptor D3)
- FASN (fatty acid synthase)
- GLP1R (glucagon like peptide 1 receptor)
- HTR5A (5-hydroxytryptamine receptor 5A)
- MDM2 (MDM2 proto-oncogene)
- MDM4 (MDM4 regulator of p53)
- NFE2L2 (NFE2 like bZIP transcription factor 2)
- PARP1 (poly(ADP-ribose) polymerase 1)
- PRKCA (protein kinase C alpha)
- PRKCB (protein kinase C beta)
- PRKCG (protein kinase C gamma)
- RGS4 (regulator of G protein signaling 4)
- SLC6A3 (solute carrier family 6 member 3)
- TDP1 (tyrosyl-DNA phosphodiesterase 1)
